HMX3 (H6 family homeobox 3)
Homo sapiens, ChEA3, Enrichr query co-occurrence library

Content: the 300 genes that most often appear with the factor in gene lists submitted for enrichment analysis

Co-occurring genes (291):
HMX2, SLC6A2, GATA3, FOXC2, GBX2, EN1, UNCX, FOXD3, MAFB, ONECUT1, LMX1B, TLX3, GFI1, PAX2, BARHL2, BARX1, MSX2, PAX5, MSX1, INSM1, GSX1, PAX9, ALX4, PAX6, EN2,
NR5A1, CELSR1, LHX2, HOXD11, FOXC1, CACNA1A, AURKB, CHD6, PHOX2B, CDX2, MNX1, EGR2, RUNX1, EGR1, GATA2, ONECUT2, FOXB1, POU4F2, LHX5, FOXA1, HOXD13, DMRTA2, PTP4A3, ATF3, PAX7,
GSC, GATA4, BHLHE40, NPPC, TBX3, HOXD8, VAX1, NFATC1, PITX2, LHX9, FOXF1, NCOA3, POU3F3, HOXD9, DLX2, FOXQ1, HOXD10, POU4F1, ZIC2, EMX2, OSER1, FOXG1, NR2F2, MEIS1, DLX3,
ISL1, OLIG2, LBX1, FEV, TINAGL1, EVX1, PAX3, ESRRG, EVX2, CDK5R2, LHX1, SIM1, HAND1, HMX1, EOMES, OTP, EMX1, PRDM1, TBX2, SOX11, HOXC13, MECOM, TBX15, HOXB13, SOX9,
SP8, FOXF2, TFAP2C, FOXA2, HIC1, SIX2, SP5, HOXB3, PITX1, WT1, NR2E1, PROX1, VSIG2, HNF1B, HOXB6, TBX1, EGR3, SALL3, NR4A2, CCND2, HOXB9, POU3F2, ALX1, FOS, HOXC10,
TFAP2A, HLX, TAL1, SKOR1, SIM2, SHOX2, EBF3, ISL2, SOX14, KCNMA1, FEZF2, TBR1, IRX5, SIX6, PCDH8, CYP26A1, DLX1, KLF4, DLX6, TLX2, DBX1, IRX3, SOX1, GLI2, HHAT,
MELTF, PDHX, NR5A2, IRF4, NEUROG2, LEF1, MOCOS, HAND2, LHX8, GSX2, DLX5, VSX2, LMX1A, LHX3, NPTX1, HOXC6, SIX3, MRTFA, SOX2, LHFPL3, ASCL1, TBX4, HOXC8, CASZ1, HOXA9,
OTX1, DLX4, EFNA2, POU3F1, EGR4, DMRT3, GATA5, PHOX2A, SALL1, FLI1, FOXE1, HOXC4, HOXA7, MMP25, ONECUT3, HOXB5, FOXD1, OSR2, PRKRA, PLPPR3, LHX4, HOXD1, TBXT, PPARG, VAX2,
MYOD1, IRX4, EBF2, PTF1A, ROBO3, OLIG3, SIX1, BARHL1, HOXA5, HOXA13, NEUROG1, SOX17, GADD45G, C1QTNF1, HOXB2, HOXC9, MEIS2, GDNF, HOXD12, FOXD2, PGR, NFIL3, HOXC11, CYP26B1, RORA,
CRABP1, NOG, BCL11B, IRX1, TLX1, TFAP2B, GDF15, LHX6, NEUROD1, BDNF, LPAR1, RUNX3, PXDN, FOXL1, BARX2, IGFBP3, NRN1, AJAP1, HOXB7, PAX1, TRPM2, TBX21, ZIC5, PFKFB3, PRDM13,
HOXA2, CYP1B1, LOXL2, DLEC1, NR2F1, PRDM6, LGALSL, BCL11A, EBF1, KLRG1, EPAS1, GAD1, SP9, HOXA10, ADM, WNT5A, KAZALD1, SFMBT2, HOXD3, HOXA1, NEUROG3, SOX21, FEZF1, IRX2, OTX2,
HOOK2, ANK1, RFX4, TWIST1, KIF26A, PRPH, ADCYAP1, CREB3L1, MYC, HOXC12, FBN2, DMRT1, VGF, ZBTB16, ZIC4, NR4A1
